Gene set: Familial mitral valve prolapse ORPHA:741
Species: Homo sapiens
Database: Enrichr library Orphanet Augmented 2021
Set type: genes associated with a disease
Resource: http://www.orphadata.org/

Genes (101):
- SPARC (secreted protein acidic and cysteine rich)
- JAM3 (junctional adhesion molecule 3)
- BGN (biglycan)
- FXYD6 (FXYD domain containing ion transport regulator 6)
- GDF10 (growth differentiation factor 10)
- PTPRD (protein tyrosine phosphatase receptor type D)
- LRRC4B (leucine rich repeat containing 4B)
- SAMD14 (sterile alpha motif domain containing 14)
- ZNF521 (zinc finger protein 521)
- SHC2 (SHC adaptor protein 2)
- NDN (necdin, MAGE family member)
- ARMCX1 (armadillo repeat containing X-linked 1)
- CNRIP1 (cannabinoid receptor interacting protein 1)
- MAGED4 (MAGE family member D4)
- MFAP4 (microfibril associated protein 4)
- ADGRA2 (adhesion G protein-coupled receptor A2)
- TAMALIN (trafficking regulator and scaffold protein tamalin)
- ANGPTL2 (angiopoietin like 2)
- SFRP2 (secreted frizzled related protein 2)
- STMN2 (stathmin 2)
- FGFR1 (fibroblast growth factor receptor 1)
- GABBR1 (gamma-aminobutyric acid type B receptor subunit 1)
- RTL5 (retrotransposon Gag like 5)
- ITGA7 (integrin subunit alpha 7)
- TSPAN11 (tetraspanin 11)
- CADM3 (cell adhesion molecule 3)
- LRCH2 (leucine rich repeats and calponin homology domain containing 2)
- RUNX1T1 (RUNX1 partner transcriptional co-repressor 1)
- PABPC5 (poly(A) binding protein cytoplasmic 5)
- COL1A2 (collagen type I alpha 2 chain)
- SYT11 (synaptotagmin 11)
- PKD1 (polycystin 1, transient receptor potential channel interacting)
- MMP2 (matrix metallopeptidase 2)
- THY1 (Thy-1 cell surface antigen)
- MAGEL2 (MAGE family member L2)
- EPB41L3 (erythrocyte membrane protein band 4.1 like 3)
- CORO2B (coronin 2B)
- FAM131B (family with sequence similarity 131 member B)
- EFEMP2 (EGF-like fibulin extracellular matrix protein 2)
- DOK5 (docking protein 5)
- COL6A1 (collagen type VI alpha 1 chain)
- ARMCX2 (armadillo repeat containing X-linked 2)
- ADD1 (adducin 1)
- CLIP3 (CAP-Gly domain containing linker protein 3)
- PODN (podocan)
- VASH1 (vasohibin 1)
- AEBP1 (AE binding protein 1)
- ZNF423 (zinc finger protein 423)
- NISCH (nischarin)
- DKK3 (dickkopf Wnt signaling pathway inhibitor 3)
- CD248 (CD248 molecule)
- APBB1 (amyloid beta precursor protein binding family B member 1)
- COL6A2 (collagen type VI alpha 2 chain)
- CYYR1 (cysteine and tyrosine rich 1)
- ADCYAP1R1 (ADCYAP receptor type I)
- DLG4 (discs large MAGUK scaffold protein 4)
- FBLN2 (fibulin 2)
- TMEM35A (transmembrane protein 35A)
- MXRA8 (matrix remodeling associated 8)
- CPXM1 (carboxypeptidase X, M14 family member 1)
- CRMP1 (collapsin response mediator protein 1)
- LRP1 (LDL receptor related protein 1)
- NRXN2 (neurexin 2)
- FBXL7 (F-box and leucine rich repeat protein 7)
- ZNF853 (zinc finger protein 853)
- PCDH18 (protocadherin 18)
- NYNRIN (NYN domain and retroviral integrase containing)
- GPRASP1 (G protein-coupled receptor associated sorting protein 1)
- SH3RF3 (SH3 domain containing ring finger 3)
- PDGFRB (platelet derived growth factor receptor beta)
- SCARF2 (scavenger receptor class F member 2)
- TEK (TEK receptor tyrosine kinase)
- DAAM2 (dishevelled associated activator of morphogenesis 2)
- CDO1 (cysteine dioxygenase type 1)
- RAMP2 (receptor activity modifying protein 2)
- TCF4 (transcription factor 4)
- DCHS1 (dachsous cadherin-related 1)
- SALL2 (spalt like transcription factor 2)
- NACAD (NAC alpha domain containing)
- CACNA1C (calcium voltage-gated channel subunit alpha1 C)
- NID1 (nidogen 1)
- TCEAL7 (transcription elongation factor A like 7)
- SLC22A17 (solute carrier family 22 member 17)
- TRO (trophinin)
- PLXNA4 (plexin A4)
- MAGED4B (MAGE family member D4B)
- EDNRB (endothelin receptor type B)
- EMILIN1 (elastin microfibril interfacer 1)
- FHL1 (four and a half LIM domains 1)
- NAP1L3 (nucleosome assembly protein 1 like 3)
- DACT1 (dishevelled binding antagonist of beta catenin 1)
- TSPAN18 (tetraspanin 18)
- RPS6KA2 (ribosomal protein S6 kinase A2)
- PNMA8B (PNMA family member 8B)
- CNTFR (ciliary neurotrophic factor receptor)
- ADAMTS10 (ADAM metallopeptidase with thrombospondin type 1 motif 10)
- SEMA6C (semaphorin 6C)
- ARMCX4 (armadillo repeat containing X-linked 4)
- PDGFRA (platelet derived growth factor receptor alpha)
- C1QTNF5 (C1q and TNF related 5)
- LDB2 (LIM domain binding 2)
